Organism: Homo sapiens
Source: miEAA, miRPathDB KEGG mature

microRNAs (55):
- hsa-let-7a-5p
- hsa-miR-101-3p
- hsa-miR-126-3p
- hsa-miR-1268a
- hsa-miR-1268b
- hsa-miR-139-5p
- hsa-miR-143-3p
- hsa-miR-146a-5p
- hsa-miR-146b-5p
- hsa-miR-155-5p
- hsa-miR-15a-5p
- hsa-miR-181a-5p
- hsa-miR-184
- hsa-miR-196b-3p
- hsa-miR-196b-5p
- hsa-miR-199a-5p
- hsa-miR-19a-3p
- hsa-miR-200b-3p
- hsa-miR-200c-3p
- hsa-miR-203a-3p
- hsa-miR-2054
- hsa-miR-224-5p
- hsa-miR-27a-3p
- hsa-miR-29a-3p
- hsa-miR-29b-3p
- hsa-miR-30a-3p
- hsa-miR-30d-3p
- hsa-miR-30e-3p
- hsa-miR-33a-3p
- hsa-miR-346
- hsa-miR-34a-5p
- hsa-miR-365a-3p
- hsa-miR-409-3p
- hsa-miR-422a
- hsa-miR-425-3p
- hsa-miR-451a
- hsa-miR-4632-3p
- hsa-miR-4643
- hsa-miR-466
- hsa-miR-4789-5p
- hsa-miR-490-5p
- hsa-miR-494-3p
- hsa-miR-497-5p
- hsa-miR-5089-3p
- hsa-miR-543
- hsa-miR-550a-3p
- hsa-miR-585-3p
- hsa-miR-642b-5p
- hsa-miR-663a
- hsa-miR-668-3p
- hsa-miR-6763-3p
- hsa-miR-7-5p
- hsa-miR-708-3p
- hsa-miR-708-5p
- hsa-miR-9-3p

microRNA set: B cell receptor signaling pathway
